Organism: Gallus gallus
Source: Gene Ontology annotations
Aspect: molecular function
Evidence codes: IBA biological aspect of ancestor; IEA electronic annotation

Genes annotated directly (1):
- AASDHPPT (aminoadipate-semialdehyde dehydrogenase-phosphopantetheinyl transferase): enables, IEA; IBA

GO term: holo-[acyl-carrier-protein] synthase activity
Catalysis of the reaction: CoA + substrate-serine = adenosine 3',5'-bisphosphate + substrate-serine-4'-phosphopantetheine. The transfer of the 4'-phosphopantetheine (Ppant) co-factor from coenzyme A to the hydroxyl side chain of the serine residue of acyl- or peptidyl-carrier protein (ACP or PCP) to convert them from the apo to the holo form.
Identifier: GO:0008897
Synonyms: 4'-phosphopantetheinyltransferase activity; alpha-aminoadipate reductase phosphopantetheinyl transferase activity; phosphopantetheinyltransferase activity
Parent terms: is a phosphotransferase activity, for other substituted phosphate groups
